# STAT3_GM12878_hg19_1

Organism: Homo sapiens
Source: Harmonizome dataset ENCODE Transcription Factor Binding Site Profiles
Set type: transcription factor binding site profile
Association: gene-transcription factor binding site profile associations by binding of transcription factor near transcription start site of gene in cell line
Measurement: transcription factor DNA-binding by ChIP-seq

Genes (2165):
GALK2, ABHD13, ENOPH1, COX7C, MIR19A, MAPK9, CARF, KIF9, JUN, IFI44L, FNBP1, HILPDA, BBIP1, CD164, HAUS4, H2BC8, ARHGAP5, EED, HMCES, IQGAP2, POGLUT3, MAU2, JUNB, ITPR3, MCTS2,
CIAO2A, ARHGAP5-AS1, EIF3H, ADGRE5, DARS2, DHTKD1, KATNBL1, MBTD1, LYRM1, KIF2C, GTPBP8, MIR148A, OGA, MIR1204, AIP, HAS2, GSTA4, KDM3B, MIR3655, MIR26A1, GMFG, GART, GSK3B, DDX21, CASK,
AGBL3, BZW1, KAZALD1, EFHC1, CACFD1, FCER2, IL27RA, LYSMD1, GTF3C4, IK, C8orf44-SGK3, IZUMO4, CNOT2, BMS1, CCDC61, ESYT1, GSTCD, CDK14, AP2S1, EZH1, ANAPC13, EIF3D, ARL8B, C1orf53, CD83,
ACTR6, GEN1, RBIS, CEPT1, CSDE1, MIR3175, DDX11L2, LY9, G3BP1, IFT38, H4C1, MIR4258, INO80C, DUSP1, MARK2, MIR22HG, CDK12, CMAS, LOC728743, ANAPC15, FAM185A, ETFRF1, DDX41, AHR, KRCC1,
BCL6B, ASB7, ALG5, EIF2B4, KDM4C, DAPK1, ANKRD13A, EGR1, HMMR, RAMAC, HMG20A, EIF1B, MED1, GAPVD1, LACTB, DDX25, CHKA, H2BC7, HERC6, DUSP2, H4C4, LINC00273, BST2, MED26, ARHGEF17,
LYRM4, FCHSD2, CDCA7, DNAJC25-GNG10, ARL6, CFLAR, BLOC1S6, AGPAT4, ANGEL2, MAK, SELENOH, DEF6, FNTA, FARSB, DCLRE1A, MAPDA, LPXN, ACTB, HS2ST1, GADD45B, GALC, CABLES2, GIMAP8, LSP1, IL27,
C9orf72, DNA2, GLTPD2, KLF6, CYBRD1, MEIG1, HSPH1, LOC646626, PHETA1, DNAJC2, FZD3, H2BC5, COX8A, CLEC16A, CBFA2T3, EMC1, LSM14A, CFDP1, KIAA0753, LOC100507217, COPA, CLOCK, CIB1, H2BC18, FBXO42,
ARMCX5, INO80, MED11, DEPDC1, FKBP2, HIBCH, DNAH7, LOC93622, IL23R, HTRA2, C12orf43, EIF5, FBXO15, CHEK2, CRYZL1, AATF, ABHD5, MGAT5, ANKRD36, FAM204A, ENTPD3-AS1, B9D2, DNAJB6, DSTN, CHMP1A,
APBB3, GTF3A, LY75-CD302, INVS, IRF2BP1, CAND1, MCPH1, GIN1, DLG2, BIVM, DIPK2A, FUS, CCND2, MESD, CFAP126, BCLAF1, AQP3, EOLA1, KCNMB4, GTF2A1, RIDA, LZIC, FLCN, CFAP68, HDLBP,
ARHGAP17, LRRC8C-DT, BRD8, CCT2, MEAF6, H4C3, ARHGAP15, CTSZ, KANSL3, GRPR, COPB1, ARL1, GALE, CNNM4, KSR1, SHLD2, MIR4449, ANXA6, GCLM, DCLRE1C, FCSK, AGPAT1, ATRN, BLOC1S5, VMA22,
LOC256880, AICDA, FKBP15, ACSL4, CLHC1, BIRC3, RHEX, MIR4462, CPSF2, ACTR3, KMT2C, GET3, KBTBD6, ERCC6L2, AHCYL2, MED20, HACD3, LINC02909, LOC391322, BLOC1S2, DTX4, METTL9, CBX8, ATF1, METTL13,
MCCC1, BCL10, ARPC5L, DNAJC14, FLJ13224, GGA3, CCT6B, HBP1, CLIP4, ERG28, DEGS1, HACD2, CTDP1, HNRNPD, H2AC21, ICAM1, MANBAL, DDR2, COPS7A, CBR3, HHAT, HAUS6, KCNMB2, C15orf40, H4C6,
H3C13, CKS1B, EXTL2, BARD1, MEGF8, IKBIP, MAPK1IP1L, CUEDC1, ABCC1, LOC100506844, KNTC1, CALM2, MICAL1, CMTM6, ITSN2, AGPAT5, ERAP2, COMTD1, MIR191, BORCS7-ASMT, GOLGB1, LTAP1, FKBP8, MAP4, BAG2,
AFF1, CMTR1, C1orf74, GLOD4, CD74, MEMO1, BTG1, CATSPERG, TMEM277P, H1-10-AS1, CDIPT, HINT2, CRY2, EPRS1, BRWD3, GH1, METTL16, MIR339, IGF1, HIF1AN, KLLN, LOC100507501, MIR1538, MIR4426, GLRX,
LOC100507564, CREB3L2, MAD2L1BP, FAM194C, DSE, ARHGDIB, ASB2, GOLPH3L, LCA5, HEATR1, LNP1, HECA, GINM1, EMC3, GPR88, MIR4325, CNOT10, CTSS, NIBAN3, MARCHF9, H2AJ, FIZ1, BPGM, CEP135, METTL21A,
MIR4526, DENND4A, BORCS8-MEF2B, ATE1, GPATCH4, EDEM1, H2AZ2, VIRMA, RUBCNL, LOC100507557, LEKR1, LINC00467, C8orf44, H4C9, LOC100289495, EDC3, CFAP61, HNRNPH1, MAZ, EXOSC2, ICOSLG, CCL4, CFAP36, CMC1, AJUBA,
MIR3609, EIF3K, MAML2, CCSER2, ENPP2, DCAF8, HPD, GPBP1L1, CD80, IFT80, HMGN4, DNAI7, CXXC1, CD274, APOM, CYB5B, MED17, FBXO30, CCDC12, BDH2, ARHGAP12, DBP, CSNK2A1, MED7, IL22RA2,
ATF7, BRWD1, LCORL, COG3, LYL1, CEP83, DLEU1, JAM2, MAP2K1, CFAP298, FDXACB1, FAM32A, CCNL1, LOC286059, COPS4, MEX3A, CLNS1A, HIGD2A, CTDNEP1, ARK2N, FGF11, DECR1, TRMO, DENR, IFNGR1,
MAP3K4, DHX35, CBX1, FAM161A, LRRFIP2, HNRNPUL1, C10orf71, DGKA, HIBADH, GAK, FAAP24, CASD1, MIR3684, ALDH16A1, AFF4, BPNT1, CDKAL1, LOC152225, FAM120A, MAP3K1, BCL11A, ATF5, DDX19B, ACTR10, METTL4,
ELP5, DNAJC13, CCNB2, BICDL3P, RMC1, ASTE1, MIA-RAB4B, H2BC15, COX7B, MEPCE, EPB41L2, ANKRD13C-DT, ATF3, GOLGA5, LUZP6, CD69, MBLAC1, FBXL17, CEP89, ARSB, INTS6, CYC1, ARHGAP19-SLIT1, JARID2, CCDC6,
LEPROT, SLC71A1, H3C1, FECH, ATP6V1A, B4GALT6, GTF2I, DAP, GYPC, CHURC1, KXD1, LOC100129917, MIR3153, EPCIP-AS1, ACVR2A, KPNA6, KLHL5, SLC75A1, ARMH1, CDK5RAP3, HNRNPK, BORA, CCDC121, DDX39A, FHIP1A,
ATPSCKMT, DDIT3, MAST3, GTPBP10, C11orf24, LOXL3, EIF2AK3, CLDN12, GLIPR1, DNAJC9, EHMT1, ADAM10, FBXO38, ENPP4, IKBKE, KBTBD3, ATP8B3, ENKUR, ARMCX5-GPRASP2, ATP13A1, ABCA5, ELK3, FBXL14, H3C4, MIR21,
KHDC4, CD68, KDM4A, CSK, ENTPD7, KANSL1L, DNAAF9, C1GALT1C1, AVEN, MIPEP, FLJ42351, LCP2, MIR4442, EXOSC8, DDX20, IKZF3, HMBOX1, CA11, IGFBP4, BCL2, BAZ2A, ARPC4, ATP6V1B2, EGOT, LINC00309,
CCT7, CLCN3, DANCR, CYB5R2, CXCR5, GUK1, CNIH1, GTF3C5, EXOC4, LOC440028, USF3, ANKRD12, EMSY, CYB561D1, CENPP, ATAD2B, EEIG1, CLEC2D, FGD2, GPR180, AP4E1, DNAL1, MIMS1, PALM2AKAP2, ATP6V0B,
INTS13, CFP, CFAP20, INTS10, CMTM3, CDV3, ME2, G0S2, LOC100289511, HIKESHI, AAR2, MAGOHB, IDH3G, DDX23, MIR4470, KICS2, CAPRIN1, INKA2, MARK3, MED29, EMC9, H3C2, ERH, LEO1, GOLPH3,
CABIN1, LCOR, HNRNPUL2-BSCL2, DAPK3, CCDC32, COX14, LSM1, CARD6, HDHD2, CFLAR-AS1, BCDIN3D, MIR3926-1, IFT122, CLP1, ATF7IP2, KIAA1328, MIR1292, ARHGAP19, FBXO8, CAMK2D, MIR4437, EPS15, C21orf91, CAPZB, MIR3654,
APRT, CILK1, CFAP52, CYTH2, MBD4, CDC6, EFCAB6, CYREN, GXYLT1, FEM1C, MAP3K8, FERMT3, TIMM29, CEP70, CEP97, LRP10, KIAA0513, ACBD5, CLIP1, MED10, CYB5D2, CENPU, CDC42SE2, CITED2, B9D1,
DHRS4L1, BASP1-AS1, JMY, CTTNBP2NL, GNGT2, IL2RG, C1RL, CCDC39, HPS5, ADA, IL40, MBD2, CFAP69, FBXO46, MIR181A2HG, AKAP9, ICE1, INTS4, ARPC5, FAM177A1, GTPBP4, FAM117A, KLKP1, COX17, CDK17,
COTL1, NOCT, MIR3926-2, PRDM10-DT, LIMD2, FKBP7, ERCC2, MIR4273, KBTBD4, H2AC20, CCDC163, MIR3660, CASP4, CLEC17A, FAHD1, HELB, CEBPE, ACAP1, KDM3A, ALG14, APOL6, DOHH, MIR3190, DSCR9, BRPF1,
METTL2B, CABLES1, ANKRD44, ATP2A3, IRF1, CNST, LY96, CAB39, HYPK, GTPBP2, CPD, MDM2, BCL2A1, BANF1, ETV6, CSE1L, FADS2, KIFAP3, SELENOI, INSIG2, ANKRD30BL, MED25, DPH2, BMAL2, CCDC138,
CHN2, GLO1, VPS50, KLHL24, LOC100289230, ASB8, ALDH3A2, GFM2, ERLIN2, C18ORF21, ARID1A, KIAA1191, GANC, C1GALT1, HNRNPA2B1, C18orf54, CBR4, GATAD2B, FOXO3, AP2A1, ANXA7, CSTF3, EIF4G2, CSAD, FAM168A,
GOLT1B, C12orf42, ADRM1, CRYL1, JMJD8, BTG2, ALG10, KRAS, ANKRD49, LOC100287015, MDP1, ABHD10, CBLL1, INPP5B, ACTR3C, ARRDC1-AS1, MAP4K3, CACYBP, KDM5C, ARF4, HNRNPF, C1QTNF3, CBLB, CDC45, BABAM1,
HERC5, KDM2B, IL10RB, DARS1, ANKS1A, ERN1, ATP5PB, MIR195, METTL14, DDX24, BYSL, ARMC5, CRLF2, FTL, EBF1, C16orf95, EHD1, IPPK, INTS12, DXO, KIF20A, CYP2R1, CAMK4, LOC100505549, GBF1,
DNASE1L3, CCR8, IFIT1, COPS2, GTF2E2, CPAP, INTS9, BUD13, LTB4R2, LARP4, APAF1, AKR1A1, GPATCH2, HSPBP1, H6PD, CDCA5, GON4L, CHEK1, CD52, MAD1L1, FEM1A, MAGOH, LOC100507346, CALCRL, ACSS2,
LSG1, LOC284632, CIDECP1, JUND, DDX5, IL15, IFT43, HMGCL, BACC1, ARAP2, VPS35L, ERP44, FAM120AOS, LUC7L2, DPF2, FAM177B, AP1AR, CEP192, ASXL1, ADD1, EIF3F, GGPS1, JHY, SLC60A2, ISY1-RAB43,
CEP120, MIB1, GAS5, DERL2, CENPC, CCPG1, DCLRE1B, BTBD19, IKZF2, C11orf65, LRRC8C, DUSP28, MARCHF3, CENPS-CORT, MEOX1, ATP9B, SMIM26, CTNNA1, DRC10, BHLHE40, MAN2B1, HDDC3, MIR146A, ABCA11P, INSIG1,
LYRM7, FARS2, HIVEP1, AP2M1, IGHMBP2, FILIP1, ANKRD24, BTN3A2, LOC100288846, LCMT2, ACBD3, DYNLT1, ATP5PF, CCDC186, EXPH5, KCNN1, DNAJC24, COPZ1, BLOC1S5-TXNDC5, BRCA2, CD86, DYNC1I2, ISG20, ALG10B, INTS2,
CAB39L, H2BC17, MIR3142, ADPRH, MIR320B1, FDX2, KLHL28, HEXIM1, ATP7A, GBA1, CTU1, CTSH, MBNL1, EBAG9, HSCB, ARHGAP11B, MCM3, LOC153684, CYTH1, COX18, ING1, ADNP, FEM1B, IPO4, IL3RA,
MCM5, CLTC, CD2BP2, MIR3651, AK4, LNPEP, CCT3, DCAF6, ECHDC1, DMXL1, FGL2, HSD17B14, KIF18A, AKT2, ABCA15P, BAG4, FOSB, HSPA5, GRK3, IVNS1ABP, ARMC8, CDK1, HNRNPH2, ACTR1B, DEK,
GOLGA1, HOMEZ, EXOC6B, HEG1, LY75, DPH6, ATP11C, BCAT1, BORCS8, TMEM131L, IWS1, SPRING1, FBXL19-AS1, CASC3, ASPM, CRTC3, IL2RB, ADPGK, HMSD, LINC01465, AASDHPPT, GLS, ATF7IP, MIR17HG, EIF4ENIF1,
ELMOD3, GBE1, GPR65, HMGB1, KAT5, CDK5, MIR2110, MBTPS2, ODAD3, HECW1, EIF2B5, GASK1B, CTDSPL2, EFCAB11, CLUHP3, ATP11B, CDC42EP3, DDX60, LUC7L3, CEP44, IRF2BP2, CBFB, CWC27, HMGXB3, DUS4L,
BIRC2, H2AC11, CAPN10, ATP10D, LOC400958, CCDC18, AMBRA1, KPNA3, FBXO5, MINDY1, MAB21L3, LRRC34, GPAM, CCDC141, CHST7, CLIC4, HSPB1, MIR4522, FAM167A, TOGARAM1, CDK13, CCDC102A, HNRNPA3, IFI30, CD101,
GCDH, FAM216A, APTX, EEIG2, FGFR1OP2, LCP1, CD38, ASF1B, H1-2, DDX31, C12orf60, HAO2, KRTAP21-3, DSTYK, HNRNPUL2, GDAP2, CLDND1, KLHL32, FDXR, EPSTI1, LNX2, C22orf23, BET1, CEP152, COQ3,
FGF18, CTH, ADAT2, DERL1, GSTK1, FANCD2, MAP1LC3B2, TMEM268, ICAM3, CCNB1IP1, VPS26C, CCP110, C18orf32, DPP9, CHM, CDK16, BASP1, GOLGA4, EEF1AKMT2, ARID2, AP5Z1, AKAP13, MICU2, CCDC117, CHD1,
LAMC1, ARID4B, CEP20, HCLS1, DCK, TMEM94, ASNS, NSG2, PUM3, CCR1, MIR3912, FGGY, GBA1LP, CISD2, C1RL-AS1, MCMBP, CRIM1, ATF6, MIR4480, ABRACL, GHRLOS, ATP6V0CP3, GALNT4, LOC100506178, DLAT,
ADGRE3, EI24, CXCR4, DHPS, APBB2, CTBS, DHX9, CD200R1, LOC90784, GADD45A, MIR1245B, GGA1, DMWD, DHRS13, TSLIG2, LINC00515, IFI44, DDX10, ABCA7, GCNT1, ODR4, IST1, LRRC61, APBA3, DNAJC21,
AMFR, METTL15, GSPT2, FIG4, MED13, DLGAP5, DUSP10, LOC100130451, EPB41, DUSP22, CETN3, ACTA2, NOP53, LYSMD3, ELAC2, ANXA2R, GDPGP1, APBB1IP, LOC100507053, C19orf47, GPR183, AP4B1, ANGPTL6, MYORG, CMKLR1,
CCT6A2P, CTC1, EDDM3B, H2BC12, MIR1260B, MCOLN2, DCTN6, LOH12CR2, MALAT1, CTF1, COMMD4, IFIH1, ADSS2, DNAJC1, FGF8, KYAT1, ASAH1, DDB1, MCUR1, DDX47, APOBEC4, ERCC6L2-AS1, LANCL2, MIR320A, CLPTM1,
ELL, MFSD2A, LOC100505715, LOC644961, KIF24, ARHGAP25, ARMC7, MIR19B1, EIF4E, MIR4453, JOSD1, FFAR1, GLMN, CENPK, IFIT2, EGLN2, CCDC171, MDC1, KCTD16, MDH1B, DEXI, BCL6, FAM53C, ING2, ATP8A1,
MECR, IRF9, LAMTOR5, DOT1L, KDSR, CFAP418, FRA10AC1, DPP3, CCNT1, ITGB1BP1, MIR1307, LENG9, CBX3, IQGAP1, CAAP1, KIF23, MADD, LINC00852, MCEE, ARPC4-TTLL3, ACD, LILRB1, FBRS, GSK3A, CLK4,
ANKRD13C, CCDC174, CLN3, DUS3L, RTRAF, HSBP1L1, BTRC, ARHGAP42, MAP3K5, MIR1539, LETM2, IARS1, ASB16-AS1, KMO, FCRL4, LRRC49, ARHGAP4, AKT1S1, DGCR8, ITGA4, HSPA4L, CARD19, MICOS10-NBL1, ACYP1, ALS2,
CCDC191, CDC26, IL18BP, FBXL19, AIM2, B4GALT1, LOC100335030, BSDC1, CDK7, HELQ, CDH17, IFI16, HEATR3, ANKRD6, EHD4, METAP1, LOC100288911, BEND6, CPS1-IT1, ISY1, CCT4, CD200, MFN1, KLHDC9, LETMD1,
CDKN1B, ARF1, CTR9, AKAP8, CLEC7A, HDGF, MASTL, METTL25, H1-3, C4orf33, ITM2B, LMAN2, ITPR1, GLCCI1, IVD, GEMIN8, ATG16L2, ATOSB, FAM8A1, FKBP3, LMNB1, MGME1, MICOS10, CREB1, H1-4,
CRLS1, H2BC11, MAP3K10, ARV1, BTBD9, ILF3, CD70, COX6A1, LOC100499489, DUSP16, AFTPH, MAPK7, H1-9P, CCNT2, COPE, FAS, HNRNPDL, PUDP, LOC63930, LAMP3, ERMP1, CEP290, DRAM2, BBX, BATF,
FMO4, MIEN1, AGA, GPN3, IFT27, HCG11, DYNLRB2, BBS2, CLSPN, DDX56, BCCIP, LCK, DCAF16, ABT1, EARS2, FBXO36, LEMD2, CHP1, MIOS, CLASP1, DCP2, JCHAIN, MC1R, HADHB, HESX1,
ATF2, GPR19, FANCF, C22orf15, CYB5D1, DCTD, JAK3, TMT1A, MAFF, LNPK, CCT5, MRPL58, C2orf42, DYRK1B, MARS1, LIN54, CD300A, COG1, LOC100506713, MAT2A, DHX15, B4GALT5, CD37, LYPLAL1, LOC100131655,
GABPA, HCST, C11orf58, IL4I1, ITGA1, DPAGT1, LGALS17A, KIAA0586, ARID4A, CUL5, MIR320C1, GCSAM, BUB1B, LSR, ANKRD7, COX7A2L, APEH, SNHG32, DNAJB1, CNOT11, DENND4B, CALM3, FARSA, TRIR, FABP5P3,
COPS7B, AHI1, DMXL2, LRRC47, EMC4, GDE1, EIF5B, IFT57, IREB2, FHIP1B, MERTK, C20orf204, CCDC97, CHD4, LOC284648, C21orf91-OT1, GSR, CMAHP, FOXD2, ATG4C, CTNNBL1, LRRC23, LYSMD4, CCNI, KLHL22,
ARMH3, FAM3C, MIR425, LOC100506474, ATP7B, JAK2, DCUN1D3, ASH1L, ASNSD1, HOXA1, LINC03040, CS, LACTB2, CA5BP1, LOC644656, CWC22, HEATR5A, IRF5, LOC100288069, HIPK1, C20orf96, AEN, GPR108, POGLUT2, MIR3913-1,
LPIN2, BOD1, MED24, MIR2277, ADAMTS6, LOC286367, MIR4519, GNG5, CCNI2, LY86, CBX6, ABCB4, GNAI3, LOC652276, H2AC6, ATP6V1D, GSAP, MIR3665, MEN1, FANCE, KLHL6, MEX3C, ANKRD40, BCAS2, MIR17,
LASP1, DALRD3, HIVEP2, ABI2, FEN1, MIR3662, CENPH, C3orf62, DNAJC9-AS1, ENDOG, FERRY3, MARCKSL1, H2AC8, ARHGAP1, DDX3X, B3GNT1, CDC123, FOXN2, GPR55, CD244, ACAD8, EFHD1, FBXO16, IFITM2, ALDH4A1,
ELP2, DCDC1, ATP6V0A1, CENPF, BUB3, LOC100506207, IMP4, APLF, CHERP, AKIRIN2, AMZ2P1, UQCC6, MIR4530, MIR4521, KDM1A, DNAJB9, LOC100507373, HIC1, BAZ2B, KLF5, EIF3J, INPP5K, KCNJ2, MCTS1, MIR4493,
AIMP1, CENPL, ADGRF3, MED16, C2CD5, IRAK1BP1, ALKBH1, ITPK1-AS1, CTNNB1, BRK1, WASHC3, ITGAL, CSNK1D, ADPRS, CCNG2, LOC344967, EMC2, MYRF-AS1, CHIC2, DENND2D, LOC100506804, ETV3, GORASP2, MIR30E, DPH1,
ACOT13, MIR3148, TSLIG3B, ITGB8, BBS1, ARL5B, MED18, COG6, LOC100287944, BSCL2, MBNL3, FANCM, CCDC92, ANKRD46, MIR365A, DNAJC3, IL4, LMBR1, IL7, PSMA3-AS1, KDM2A, FDPS, COQ8A, CBX3P2, DOC2GP,
MIR4513, LIG4, AHCTF1, CDKN2D, C12orf57, GPN1, IFT20, HADHA, ETNK1, DNM2, EIF3I, DRC3, KAZN, C4orf46, LRRC8B, FMC1, HLA-DQA1, ANKRD33B, ISG20L2, MAP3K11, AKAP11, DNAJC17, LOC728175, CCL3, MGLL,
ERC2-IT1, CEP63, ANP32E, EEA1, FBXW7, LAPTM4A, GPR15, ARGLU1, HNRNPH3, GMPR, KCTD5, GATB, AHSA1, BLTP2, C11orf71, DDX49, FOXO1, HMGN5, ASAP1, DFFA, AZIN1, CD79A, GSX2, KRI1, IL17A,
IDH2, MIR3925, CEP85, ACAD11, ABCB10, KLHL20, FAAH2, CNPY3, MIR3143, ABCD2, ARL2BP, MAN2C1, LAMTOR1, IRF7, SAMTOR, MIR3191, ATPAF1, HSPA9, BDNF-AS, DIS3, IGF2BP3, GAPDH, MB21D2, LOC374443, DEPP1,
MFSD11, EXOSC5, DENND3, ALG11, GALNT2, MAP4K1, ISX, FRK, CASP8, IDI1, LINC02915, CKAP2, ERMARD, MAP3K6, CHMP1B, CCNK, FAS-AS1, BIN3, GGT7, H2AC15, GTPBP1, B3GNT7, GABPB2, C19orf48P, MACC1,
GM2A, CRTC2, DNAJC19, ALDOA, GDF9, DNAAF4-CCPG1, H2AZ1, MIR3613, H2AC17, BEST4, LOC728730, KCNQ5, GTF2F2, AGAP3, GHDC, AOX1, DZANK1, FASTKD5, FAM135A, LTN1, KIF27, HECTD3, CHAC2, LIG3, CENPS,
DNAJC30, CCDC59, IGFBP5, JPX, LOC284865, EIF1AD, IRAG2, CASP10, DYNC2LI1, FASTKD2, CSNK1A1, FBXW11, MDH1, MIIP, HAVCR2, SLF2, LGALS14, LINC00526, AP1S3, MCUB, MBD6, IL1A, LAMTOR2, ETV2, LOC554206,
SLC67A2, ARL6IP5, KAT6A, IRF2, CD40, DNAJB12, EIF2B3, LOC100128682, CSTF2T, LRP12, FOS, AIRIM, ACOT4, CYBC1, CLPB, EBPL, HSPA13, GALNT6, ERCC5, HSP90B1, IL6ST, ADGRG7, MANEA, H4C5, MIER1,
LRBA, MFNG, FBXL22, LOC100506746, CLECL1, CLN5, ADGRG5, FLNB, MIR4434, BMP2K, CHMP3, AMD1, CCT8, HNRNPL, CREM, HDAC1, JPT1, LOC730101, FKBP14, BLVRB, CENPQ, BLNK, CREB3L4, BLZF1, LOC389247,
EIF3B, CGGBP1, ELMO1, CREBZF, FOXJ2, CALCOCO1, ITSN1, FBXO48, GOT1, GOT2, CHMP4B, CDC14A, MIR423, CCDC142, AHI1-DT, HADH, LOC100379224, EXD1, JMJD6, ELL3, ADNP2, DOCK10, HMGCR, DOK3, EEF1G,
DNAJB2, GLIPR1L2, MIR3652, LRIF1, HEPH, HAX1, H2AC4, GGCT, IMP3, MED12, MIR4322, DNAJC16, LAT2, MAP9, CIRSR, ARMC1, DUSP19, EXOSC9, DCAF13, CDCA8, ETFDH, HYCC2, IDH1, H3C6, CEP162,
GTF2B, ACAA1, APOL2, ELL2, EIF4A2, GNS, LRRC8A, LOC100132352, COPS5, KLHDC10, KLHL18, GINS3, FUBP1, ALKBH3, AIFM1, CDC42, FGR, ANK3, EML6, CEP170, ATP6V0E1, MAP3K7CL, FAF1, KRT10, ATIC,
ACKR3, MBD5, DEDD, ESCO1, MBOAT7, ARHGAP11A, MIR3913-2, CDK5RAP1, BORCS5, KCND2, TMEM273, ADH5, ABHD15, ITGA7, GON7, CCR9, EPM2A, DIAPH1, DHX36, E2F8, CBR1, FCGR2A, LRRC3C, ALG8, KDM6A,
H2BC4, MIR3945, CIMIP5, CFAP210, GMCL1, HLA-E, ALG6, MIR3184, FURIN, ADO, MED28, DDX59, FABP5, MANF, ACCS, ARHGAP31, EIF2S3, EBI3, GPRC5C, HDAC2, FTO, DCUN1D5, CHURC1-FNTB, AP3M2, H2AC16,
FOXK2, HNRNPA0, LOC100630918, LOC100505478, GMIP, ATP2C1, AVPI1, CCDC126, LINS1, DNAJC25, CASP9, IRF4, KBTBD2, DENND1A, FANK1, ADHFE1, METTL23, HOTAIRM1, LAPTM5, ITGB2, H4C8, GLMP, MIR18A, ATR, BICD1,
MIR3610, DAPP1, COG5, CYTIP, GLE1, CXCR3, GUCD1, EGR3, LOC648987, MAPKBP1, LIN7C, BCKDHA, CHRNA6, GLT8D1, MIR3661, CNPY4, DPM1, CLPX, ARCN1, ASF1A, KMT2E, LARP7, AK9, GLUD1, BNIP3L,
CNOT1, AFG3L2, HELZ, H2AC12, ARFGEF1, ELK4, ABCD4, IMMP2L, CDON, DESI1, AP1S2, LATS1, DNAJA3, C1D, MARCKS, EPM2AIP1, GPBP1, CD55, CEP19, CELF6, LAMTOR4, IFI27L1, FRG1, HEXIM2, DHRSX,
ABI3, ARFGAP2, HMGB2, EIF2S1, POFUT3, ABCF2, ID2, CARHSP1, IARS2, CREBL2, AXDND1, DHX33, C9orf163, MC3R, C10orf67, COX20, CEP295, MIR1322, COX7A2, CPSF3, IRAK4, ESR1, CCDC90B, AMPD3, MIR155,
HAGH, DENND11, TASOR2, LYST, H2BC10, EIF3E, ACADM, CLK1, ARHGEF1, ILK, ASPH, CD22, RIMOC1, GIMAP2, GMPR2, YJU2, LRRN3, MIR155HG, FNTB, HJURP, LOC100130950, KANK2, ELF1, CCDC157, CNOT6,
IL21R, BRAT1, DCAF7, H3C12, ARL16, ATRAID, ELOVL5, DDX42, HSD17B12, GRK5, DDX39B, MCM8, CEP57L1, ALCAM, LEPR, ARPC3, ICAM2, MIR20A, AUP1, H2AC7, FLVCR2, GABARAPL2, C16orf46, ENY2, ARPC2,
FAN1, FBXO11, DLEU2, ANKRD17, CAGE1, DDX17, LOC100132356, MIR4453HG, ANG, GTF3C2, MIR1207, LRPPRC, PCOTH, DHODH, CHCHD3, MIR3692, CDC37L1, MIR1245A, BORCS7, COX16, CKS2, DDIT4, DNAJB11, H3C8, DENND5A,
LINC00426, FBXL5, ALKBH8, ADARB2, ABCA12, CHD3, FGF2, CEP95, CCDC88A, GTF2A2, IFT46, MAML1, LOC100132891, BLK, INPP5D, DENND1B, HSP90AB1, DGKI, ISCU, EVC, MAPK1, ERP29, ELOF1, SPEN-AS1, DBF4,
H2BC21, INAFM1, MAK16, C6orf89, LIN37, HGS, MBOAT2, CUTA, GNL3L, LRGUK, C3orf38, CDCA7L, ICE2, CLN6, LGI4, LOC100506801, MARS2, EXOG, CPPED1, BLMH, MIR4529, ENO4, CASP5, CCDC47, ATL3,
AASDH, GLA, BRAF, INIP, GTF2H1, AAMP, EID2, DNAAF3, EPC1, ATP5ME, LRRC46, KBTBD8, CWF19L1, FAM167B, ATM
